microRNA set: histone H2A monoubiquitination (GO:0035518)
Species: Mus musculus
Database: miEAA, GO Annotations indirect mature

microRNAs (24):
mmu-miR-1192, mmu-miR-124-3p, mmu-miR-1264-3p, mmu-miR-15a-5p, mmu-miR-15b-5p, mmu-miR-16-5p, mmu-miR-1907, mmu-miR-195a-5p, mmu-miR-3071-5p, mmu-miR-3087-3p, mmu-miR-3110-5p, mmu-miR-322-5p, mmu-miR-3470b, mmu-miR-3473c, mmu-miR-34a-5p, mmu-miR-493-3p, mmu-miR-495-3p, mmu-miR-497a-5p, mmu-miR-503-5p, mmu-miR-5119, mmu-miR-5125, mmu-miR-541-5p, mmu-miR-717, mmu-miR-9-5p
